PMC8350598-NIHMS1728503-supplement-Table S3.xlsx-Downregulated By SMAD4-Gene Symbol SMAD4
Homo sapiens, Enrichr library Rummagene transcription factors

Study: PMC8350598
Set type: gene sets mined from supplementary tables of open-access papers
Resource: https://rummagene.com/

Genes (268):
EDAR, RAP1GAP, MSRB3, MAN1A1, TGFBR3, SLCO3A1, LHX6, OASL, EEF1A2, CLU, SCNN1A, CRACD, POF1B, MAGEA4, GABARAPL1, DSG3, INHBB, EGLN3, DUSP8, MAGEA2, LYZ, PAX7, MAGEA3, RARRES1, STAT5A,
ADM, IFITM10, CEACAM5, MYL9, SLC15A1, AUTS2, COL18A1, YPEL2, MCAM, CITED2, GBP2, C3, UBXN11, MARCKS, CNKSR3, ACOT4, AXIN2, SIGLEC6, CLMN, GBP1, TNFRSF1B, KLHDC7A, SDC3, ZNF704, PGM2L1,
PRKAA2, SLC12A7, PDLIM1, ELF3, KLHL35, SPINT1, TENM4, LDLRAD4, FAT4, TRIM29, ISYNA1, CITED4, KCND2, CSF1, CEMIP2, PSG9, TNC, CD69, PLIN2, KLK6, RHOV, NKD2, PID1, DHCR24, SORBS2,
PSG6, ABCA12, SERPINB9, TRIM31, HSPG2, FAM167A, LCN2, PSG3, SOX2, PON3, PDGFB, RNF19B, AGR2, SH3BGRL3, CACNG4, TACC2, SLFN13, MGP, LUZP2, MAGEA10, AQP5, SLC4A11, LCK, CLDN1, PADI1,
CACNB4, PEG10, MAGEA8, OVOL2, CEACAM7, ASAP3, PLCXD3, SECTM1, SLC1A3, MME, CXCL14, SLC2A1, PAG1, RAB11FIP4, TNFAIP2, ECE1, LOXL4, CEACAM1, KREMEN1, CST5, SLC38A5, P3H1, TLE4, GIPC2, MAGEA9,
MOB3C, TENT5A, SPNS2, JUP, MAGEA1, ZBTB7C, ITGB4, IGSF3, KLK10, KRT13, IL1R2, UNC5B, COBL, AMOT, ZNF880, MAGEA6, IFIT1B, ANKRD22, TSPAN1, SPRY1, PSG1, LGR5, ZIC5, SLC26A9, MAGEA12,
CAPN8, TMEM98, TMPRSS2, ZIC2, GSN, KLHL4, HMGN5, KRT4, LPXN, SYT16, WNT11, GRHL3, RIMKLA, SMCO4, HS6ST1, SYNPO, NTRK2, ADGRB2, WFDC2, PTGS1, SGPP2, SLC4A4, AKAP12, AQP3, TLR2,
IL33R, EPB41, PCSK9, MAGEA2B, IFIT1, TFPI, CEACAM6, PSMB9, FGFBP1, PPL, CSF2, SNX10, IRAG2, PTGR1, FAM13A, PHETA2, VIPR1, EYA1, SPOCD1, THBD, C1QTNF1, GDA, NID1, CCDC85C, LIPH,
ID3, OLR1, TRIM36, GDF15, SPRR1B, TP53I11, SLFN11, OAS1, CNN3, ICAM1, SLC22A23, PSG4, GJB2, SCARA3, S100A4, STMN3, ALDH3A1, MAGEA9B, LTB, SOX4, SPRR1A, LAMP5, EPS8L1, SPRR3, EPAS1,
SYDE1, PSG8, RGMA, LRRN1, SCN5A, SUSD2, PPFIBP2, GABARAPL3, MAGEA11, CHST10, SLC29A3, VSIG2, CXCR4, CD33, TMPRSS3, FOSL1, SLCO4A1, GNG11, KCNK5, GBP3, TUBB2B, HEG1, FGD3, SLC2A12, FUT4,
UBE2L6, CHST15, CLIC5, THSD7A, IL18R1, VWA5A, CUEDC1, ITGB8, PSG7, PDK4, GNE, CD82, HOPX, HSPA2, LGALS8, TNFRSF9, NFATC1, MMP28
